# lymphocyte differentiation

Organism: Homo sapiens
Source: miEAA, miRPathDB GO Biological process mature

microRNAs (41):
- hsa-miR-200a-3p
- hsa-miR-200c-3p
- hsa-miR-130a-3p
- hsa-miR-106a-5p
- hsa-miR-183-5p
- hsa-miR-148a-3p
- hsa-miR-451a
- hsa-miR-146a-5p
- hsa-miR-1181
- hsa-miR-27a-3p
- hsa-miR-205-5p
- hsa-miR-130b-3p
- hsa-miR-101-3p
- hsa-miR-320c
- hsa-miR-127-3p
- hsa-miR-1179
- hsa-miR-4315
- hsa-miR-34a-5p
- hsa-miR-503-3p
- hsa-miR-21-5p
- hsa-miR-223-3p
- hsa-miR-29b-1-5p
- hsa-miR-133a-3p
- hsa-miR-9-5p
- hsa-miR-126-3p
- hsa-miR-574-3p
- hsa-miR-218-5p
- hsa-miR-125b-5p
- hsa-miR-34c-5p
- hsa-miR-191-5p
- hsa-miR-152-3p
- hsa-miR-595
- hsa-miR-4790-5p
- hsa-miR-125a-5p
- hsa-miR-155-5p
- hsa-miR-29b-3p
- hsa-miR-5587-3p
- hsa-miR-22-3p
- hsa-miR-150-3p
- hsa-miR-181a-5p
- hsa-miR-133b
